Organism: Homo sapiens
Source: Enrichr library lncHUB lncRNA Co-Expression
Set type: genes whose expression correlates most with the named gene across public RNA-seq samples
Resource: https://amp.pharm.mssm.edu/lnchub/

Genes (100):
RBFOX1, CCK, NPTXR, NCDN, BSN, ADAM11, GRIN2B, GABRA1, SNAP25, CA11, NEUROD6, ELMOD1, SYT16, KCNV1, RGS7BP, SLC12A5, PHYHIP, MCHR2, CNKSR2, KCNS2, PRKCG, NAPB, CALM3, SLC1A2, CAMKV,
MAST3, OR14I1, HTR2A, CHN1, ERC2, HPCAL4, FBXL16, KCNJ9, ENC1, SYT1, KIF5A, NCS1, DIRAS2, RAB3A, SH3GL2, AK5, FRMPD4, SYN1, CYP46A1, CAMK2A, CACNG8, SCN8A, SNCB, GABRA4, STX1B,
SLC6A7, DDN, ATP2B2, CACNG3, GNG3, KCNC1, PRRT2, ARHGDIG, SV2B, KCNA2, SCN2A, MAP1A, CELF5, HIPK4, SULT4A1, KIAA0513, RIMS3, NRGN, PHF24, CPNE6, PNMA8C, MYT1L, SNAP91, GABRG2, SLC17A7,
DNAJC6, RAB6B, PTPN5, KCNJ4, TAFA1, HTR5A, MAGEE1, GRIN1, VSNL1, CHD5, DLG4, SYN2, NAP1L2, SCN2B, DNM1, PRKAR1B, RFPL1, PACSIN1, BTBD8, C11orf87, TBR1, CABP1, CREG2, SMIM43, SLC4A10

Gene list: LINC00507
